ASB2
Homo sapiens, miEAA, miRTarBase mature

microRNAs (3):
- hsa-miR-218-5p
- hsa-miR-335-5p
- hsa-miR-7-5p
